Organism: Homo sapiens
Source: Harmonizome
curated annotations of genes with molecular functions

## phosphatidylserine transfer activity
Genes: OSBPL5, OSBPL8

## extracellularly glycine-gated ion channel activity
Genes: GLRA1, GLRA2, GLRA3, GLRB

## ethanol binding
Interacting selectively and non-covalently with ethanol, CH(3)-CH(2)-OH. (Gene Ontology, GO_0035276)
Genes: ADH7

## ubiquinone binding
Interacting selectively and non-covalently with ubiquinone, a quinone derivative with a tail of isoprene units. (Gene Ontology, GO_0048039)
Genes: ETFDH, SDHB, SDHD

## transketolase activity
Catalysis of the reversible transfer of a 2-carbon ketol group (CH2OH-CO-) from a ketose phosphate donor to an aldose phosphate acceptor. (Gene Ontology, GO_0004802)
Genes: TKT, TKTL1, TKTL2

## sterol desaturase activity
Catalysis of the introduction of a double bond into a sterol molecule. (Gene Ontology, GO_0070704)
Genes: MUSK, SC5D

## dynorphin receptor activity
Combining with a dynorphin peptide, and transmitting the signal across the membrane by activating an associated G-protein. Dynorphin is any opioid peptide that is generated by cleavage of the precursor protein prodynorphin. (Gene Ontology, GO_0038048)
Genes: OPRK1

## 1-phosphatidylinositol-5-phosphate 4-kinase activity
Catalysis of the reaction: ATP + 1-phosphatidyl-1D-myo-inositol 5-phosphate = ADP + 1-phosphatidyl-1D-myo-inositol 4,5-bisphosphate. (Gene Ontology, GO_0016309)
Genes: PIP4K2A, PIP4K2B, PIP4K2C

## riboflavin reductase (NADPH) activity
Catalysis of the reaction: reduced riboflavin + NADP+ = riboflavin + NADPH + 2 H+. (Gene Ontology, GO_0042602)
Genes: BLVRB

## tRNA-queuosine(34) beta-mannosyltransferase activity
Genes: QTMAN

## 4-hydroxyphenylpyruvate dioxygenase activity
Catalysis of the reaction: 4-hydroxyphenylpyruvate + O2 = homogentisate + CO2. (Gene Ontology, GO_0003868)
Genes: HPD

## procollagen-proline 3-dioxygenase activity
Catalysis of the reaction: procollagen L-proline + 2-oxoglutarate + O2 = procollagen trans-3-hydroxy-L-proline + succinate + CO2. (Gene Ontology, GO_0019797)
Genes: P3H1, P3H2, P3H3

## glutaminase activity
Catalysis of the reaction: L-glutamine + H2O = L-glutamate + NH3. (Gene Ontology, GO_0004359)
Genes: GLS2, NADSYN1

## neuregulin binding
Genes: ERBB3, ITGA6, ITGAV, ITGB3, ITGB4

## cholesterol monooxygenase (side-chain-cleaving) activity
Catalysis of the reaction: cholesterol + reduced adrenal ferredoxin + O2 = pregnenolone + 4-methylpentanal + oxidized adrenal ferredoxin + H2O. (Gene Ontology, GO_0008386)
Genes: CYP11A1

## inositol-1,3,4,6-tetrakisphosphate 5-kinase activity
Genes: IPMK

## C-X-C chemokine binding
Interacting selectively and non-covalently with a C-X-C chemokine; C-X-C chemokines have a single amino acid between the first two cysteines of the characteristic four cysteine motif. (Gene Ontology, GO_0019958)
Genes: A2M, ACKR3, CXCR1, CXCR2, CXCR3, HMGB1

## thiopurine S-methyltransferase activity
Catalysis of the reaction: S-adenosyl-L-methionine + a thiopurine = S-adenosyl-L-homocysteine + a thiopurine S-methylether. (Gene Ontology, GO_0008119)
Genes: TPMT

## N,N-dimethylaniline monooxygenase activity
Catalysis of the reaction: N,N-dimethylaniline + NADPH + H+ + O2 = N,N-dimethylaniline N-oxide + NADP+ + H2O. (Gene Ontology, GO_0004499)
Genes: FMO1, FMO3, FMO4, FMO5

## syndecan binding
Interacting selectively and non-covalently with syndecan, an integral membrane proteoglycan (250-300 kDa) associated largely with epithelial cells. (Gene Ontology, GO_0045545)
Genes: GPNMB, HPSE, SDCBP, SEMA5A, TNNC1

## guanylate cyclase regulator activity
Modulates the activity of guanylate cyclase. (Gene Ontology, GO_0030249)
Genes: GUCA1ANB-GUCA1A, GUCA2A, GUCA2B, NHERF4

## recombination hotspot binding
Interacting selectively and non-covalently with a region in a genome which promotes recombination. (Gene Ontology, GO_0010844)
Genes: PRDM9

## bicarbonate channel activity
Genes: BEST1, BEST2, BEST4

## peptidyl-dipeptidase inhibitor activity
Stops, prevents or reduces the activity of a peptidyl-dipeptidase. Peptidyl-dipeptidase activity catalyzes the release of C-terminal dipeptides from a polypeptide chain. (Gene Ontology, GO_0060422)
Genes: GPC3

## chemokine (C-C motif) ligand 19 binding
Interacting selectively and non-covalently with chemokine (C-C motif) ligand 19. (Gene Ontology, GO_0035757)
Genes: CCR7

## NADH:ubiquinone reductase (non-electrogenic) activity
Genes: NQO1

## ketosteroid monooxygenase activity
Catalysis of the reaction: O2 + NADPH + progesterone = H2O + NADP+ + testosterone acetate. (Gene Ontology, GO_0047086)
Genes: AKR1C1, AKR1C2, AKR1C3, AKR1C4, AKR1D1

## thromboxane receptor activity
Combining with a thromboxane (TXA) to initiate a change in cell activity. (Gene Ontology, GO_0004960)
Genes: TBXA2R

## bile acid-gated sodium channel activity
Genes: ASIC5

## L-glutamine aminotransferase activity
Catalysis of the transfer of an amino group from L-glutamine to an acceptor, usually a 2-oxo acid. (Gene Ontology, GO_0070548)
Genes: GFPT1, GFPT2


Collection: GO Molecular Function Annotations 2025
